Organism: Homo sapiens
Source: Harmonizome dataset GO Biological Process Annotations 2023
Set type: biological process
Association: gene-biological process associations from curated gene annotations
Measurement: association by literature curation

Genes (81):
- ADAM8 (ADAM metallopeptidase domain 8)
- AKIRIN2 (akirin 2)
- C6 (complement C6)
- C7 (complement C7)
- C8A (complement C8 alpha chain)
- C8B (complement C8 beta chain)
- C8G (complement C8 gamma chain)
- C9 (complement C9)
- CCL5 (C-C motif chemokine ligand 5)
- CCR7 (C-C motif chemokine receptor 7)
- CD177 (CD177 molecule)
- CD1D (CD1d molecule)
- CD226 (CD226 molecule)
- CD46 (CD46 molecule)
- CD74 (CD74 molecule)
- CD81 (CD81 molecule)
- CFP (complement factor properdin)
- DHX9 (DExH-box helicase 9)
- EIF2AK4 (eukaryotic translation initiation factor 2 alpha kinase 4)
- EREG (epiregulin)
- F2RL1 (F2R like trypsin receptor 1)
- FADD (Fas associated via death domain)
- FCGR2B (Fc gamma receptor IIb)
- FPR2 (formyl peptide receptor 2)
- GBP5 (guanylate binding protein 5)
- GPR151 (G protein-coupled receptor 151)
- GSDME (gasdermin E)
- HLA-DMB (major histocompatibility complex, class II, DM beta)
- HLA-DRA (major histocompatibility complex, class II, DR alpha)
- HLA-DRB1 (major histocompatibility complex, class II, DR beta 1)
- IFI35 (interferon induced protein 35)
- IFNB1 (interferon beta 1)
- IFNG (interferon gamma)
- IFNK (interferon kappa)
- IFNL1 (interferon lambda 1)
- IL10 (interleukin 10)
- IL12B (interleukin 12B)
- IL12RB1 (interleukin 12 receptor subunit beta 1)
- IL15 (interleukin 15)
- IL2 (interleukin 2)
- IL23A (interleukin 23 subunit alpha)
- IL23R (interleukin 23 receptor)
- IL6ST (interleukin 6 cytokine family signal transducer)
- ITGAM (integrin subunit alpha M)
- ITGB2 (integrin subunit beta 2)
- KARS1 (lysyl-tRNA synthetase 1)
- LGALS9 (galectin 9)
- LILRB1 (leukocyte immunoglobulin like receptor B1)
- MYO1C (myosin IC)
- NLRP3 (NLR family pyrin domain containing 3)
- NOD2 (nucleotide binding oligomerization domain containing 2)
- NRG1 (neuregulin 1)
- PCK1 (phosphoenolpyruvate carboxykinase 1)
- PLA2G1B (phospholipase A2 group IB)
- PLSCR1 (phospholipid scramblase 1)
- POLR3B (RNA polymerase III subunit B)
- POLR3C (RNA polymerase III subunit C)
- POLR3D (RNA polymerase III subunit D)
- POLR3F (RNA polymerase III subunit F)
- POLR3G (RNA polymerase III subunit G)
- PTPRC (protein tyrosine phosphatase receptor type C)
- PYCARD (PYD and CARD domain containing)
- RIOK3 (RIO kinase 3)
- RNF185 (ring finger protein 185)
- RSAD2 (radical S-adenosyl methionine domain containing 2)
- SASH3 (SAM and SH3 domain containing 3)
- SH2D1B (SH2 domain containing 1B)
- SIRT1 (sirtuin 1)
- SKAP1 (src kinase associated phosphoprotein 1)
- SLC15A4 (solute carrier family 15 member 4)
- SPHK2 (sphingosine kinase 2)
- STX4 (syntaxin 4)
- TASL (TLR adaptor interacting with endolysosomal SLC15A4)
- TGFB2 (transforming growth factor beta 2)
- TIRAP (TIR domain containing adaptor protein)
- TLR8 (toll like receptor 8)
- TNFSF4 (TNF superfamily member 4)
- TRIM56 (tripartite motif containing 56)
- XBP1 (X-box binding protein 1)
- ZP3 (zona pellucida glycoprotein 3)
- ZP4 (zona pellucida glycoprotein 4)

Gene list: positive regulation of immune response
Any process that activates or increases the frequency, rate or extent of the immune response, the immunological reaction of an organism to an immunogenic stimulus. (Gene Ontology, GO_0050778)
Link: http://amigo.geneontology.org/amigo/term/GO_0050778
